# positive regulation of DNA-binding transcription factor activity (GO:0051091)

Organism: Rattus norvegicus
Source: miEAA, GO Annotations indirect mature

microRNAs (35):
rno-miR-10b-5p, rno-miR-203a-3p, rno-miR-190a-5p, rno-miR-195-5p, rno-miR-26a-5p, rno-miR-338-3p, rno-let-7d-3p, rno-let-7d-5p, rno-miR-181c-5p, rno-miR-199a-5p, rno-miR-132-3p, rno-miR-193b-3p, rno-miR-133a-5p, rno-miR-145-5p, rno-miR-21-5p, rno-miR-376b-5p, rno-miR-144-3p, rno-miR-27a-5p, rno-miR-200a-3p, rno-miR-351-3p, rno-miR-383-5p, rno-miR-216a-5p, rno-miR-21-3p, rno-miR-30a-5p, rno-miR-212-3p,
rno-miR-27a-3p, rno-miR-26b-5p, rno-miR-9a-5p, rno-miR-124-3p, rno-miR-206-3p, rno-miR-499-5p, rno-miR-146a-5p, rno-miR-351-5p, rno-miR-134-5p, rno-miR-30c-5p
